Organism: Gallus gallus
Source: Gene Ontology annotations
Aspect: cellular component
Evidence codes: IEA electronic annotation

Genes annotated directly (1):
- LAMA3 (laminin subunit alpha 3): part of, IEA

GO term: laminin-332 trimer
A laminin complex composed of alpha3, beta3 and gamma2 polypeptide chains.
Identifier: GO:0005610
Synonyms: laminin-3A32 complex; laminin-5A complex
Parent terms: is a laminin trimer
